Organism: Caenorhabditis elegans
Source: Alliance of Genome Resources curated wild-type expression

Genes expressed here (28):
- alx-1 (Apoptosis-linked gene 2-interacting protein X 1): (Nematoda Life Stage, in situ reporter) PMID:16236769
- cdf-1 (Cation diffusion facilitator family protein 1;Zinc transporter 1): (Nematoda Life Stage, in situ reporter) PMID:12015965
- ceh-20 (Homeobox protein ceh-20): (Nematoda Life Stage, in situ reporter) PMID:17084835
- cki-2 (Cyclin-dependent kinase inhibitor domain-containing protein): (Nematoda Life Stage, in situ reporter) PMID:19597327
- cwn-2 (Protein Wnt-2): (Nematoda Life Stage, in situ reporter) PMID:16930586
- dab-1 (PID domain-containing protein): (Nematoda Life Stage, in situ reporter) PMID:14630941
- daf-12 (Nuclear hormone receptor HR3;Nuclear hormone receptor family member daf-12): (Nematoda Life Stage, in situ reporter) PMID:10859169
- ddb-1 (DNA damage-binding protein 1): (Nematoda Life Stage, in situ reporter) PMID:17145765
- dep-1 (Receptor-type tyrosine-protein phosphatase dep-1): (Nematoda Life Stage, in situ reporter) PMID:15901674
- dre-1 (F-box domain-containing protein;F-box protein dre-1): (Nematoda Life Stage, in situ reporter) PMID:17336909
- ect-2 (Protein ECT2): (Nematoda Life Stage, in situ reporter) PMID:16170304
- egl-17 (uncharacterized protein): (Nematoda Life Stage, in situ reporter) PMID:9463355
- egl-18 (Putative transcription factor egl-18): (Nematoda Life Stage, in situ reporter) PMID:14975731; (Nematoda Life Stage, in situ reporter) PMID:12399309
- eor-1 (C2H2-type domain-containing protein;Zinc finger protein): (Nematoda Life Stage, in situ reporter) PMID:12130541
- eor-2 (EOR-2): (Nematoda Life Stage, in situ reporter) PMID:12130541
- eps-8 (SAM domain-containing protein;SH3 domain-containing protein): (Nematoda Life Stage, immunohistochemistry) PMID:16688213; (Nematoda Life Stage, in situ reporter) PMID:16688213
- let-765 (Protein strawberry notch homolog): (Nematoda Life Stage, in situ reporter) PMID:20230814
- lin-17 (Frizzled-4): (Nematoda Life Stage, in situ reporter) PMID:8804313
- lin-25 (Protein lin-25): (Nematoda Life Stage, immunohistochemistry) PMID:9806929
- lin-36 (Protein lin-36): (Nematoda Life Stage, in situ reporter) PMID:10393123
- lst-5 (C2H2-type domain-containing protein): (Nematoda Life Stage, in situ reporter) PMID:28041904
- mir-84 (ncRNA): (Nematoda Life Stage, in situ reporter) PMID:15766527
- mom-2 (Protein mom-2): (Nematoda Life Stage, in situ reporter) PMID:16930586
- plx-1 (Sema domain-containing protein): (Nematoda Life Stage, in situ reporter) PMID:11959816; (Nematoda Life Stage, in situ reporter) PMID:15936335
- sel-2 (Putative neurobeachin homolog): (Nematoda Life Stage, in situ reporter) PMID:17215302
- smp-1 (Sema domain-containing protein;Semaphorin-1A): (Nematoda Life Stage, in situ reporter) PMID:15936335
- sur-2 (Mediator of RNA polymerase II transcription subunit 23): (Nematoda Life Stage, in situ reporter) PMID:7557379
- vang-1 (Vang-like protein): (Nematoda Life Stage, in situ reporter) PMID:18724937

Structure: P5.pap
post-embryonic cell of pedigree P5.pap
Identifier: WBbt:0007254
Parent terms: is a post-embryonic cell
